Organism: Homo sapiens
Source: HGNC gene groups

ADAM metallopeptidase domain containing (27):
- ADAM10 (ADAM metallopeptidase domain 10)
- ADAM11 (ADAM metallopeptidase domain 11)
- ADAM12 (ADAM metallopeptidase domain 12)
- ADAM15 (ADAM metallopeptidase domain 15)
- ADAM17 (ADAM metallopeptidase domain 17)
- ADAM18 (ADAM metallopeptidase domain 18)
- ADAM19 (ADAM metallopeptidase domain 19)
- ADAM1A (ADAM metallopeptidase domain 1A (pseudogene))
- ADAM1B (ADAM metallopeptidase domain 1B (pseudogene))
- ADAM2 (ADAM metallopeptidase domain 2)
- ADAM20 (ADAM metallopeptidase domain 20)
- ADAM21 (ADAM metallopeptidase domain 21)
- ADAM22 (ADAM metallopeptidase domain 22)
- ADAM23 (ADAM metallopeptidase domain 23)
- ADAM24P (ADAM metallopeptidase domain 24, pseudogene)
- ADAM28 (ADAM metallopeptidase domain 28)
- ADAM29 (ADAM metallopeptidase domain 29)
- ADAM30 (ADAM metallopeptidase domain 30)
- ADAM32 (ADAM metallopeptidase domain 32)
- ADAM33 (ADAM metallopeptidase domain 33)
- ADAM3A (ADAM metallopeptidase domain 3A (pseudogene))
- ADAM3B (ADAM metallopeptidase domain 3B (pseudogene))
- ADAM5 (ADAM metallopeptidase domain 5 (pseudogene))
- ADAM6 (ADAM metallopeptidase domain 6 (pseudogene))
- ADAM7 (ADAM metallopeptidase domain 7)
- ADAM8 (ADAM metallopeptidase domain 8)
- ADAM9 (ADAM metallopeptidase domain 9)

ADAM with thrombospondin type 1 motif (19):
- ADAMTS1 (ADAM metallopeptidase with thrombospondin type 1 motif 1)
- ADAMTS10 (ADAM metallopeptidase with thrombospondin type 1 motif 10)
- ADAMTS12 (ADAM metallopeptidase with thrombospondin type 1 motif 12)
- ADAMTS13 (ADAM metallopeptidase with thrombospondin type 1 motif 13)
- ADAMTS14 (ADAM metallopeptidase with thrombospondin type 1 motif 14)
- ADAMTS15 (ADAM metallopeptidase with thrombospondin type 1 motif 15)
- ADAMTS16 (ADAM metallopeptidase with thrombospondin type 1 motif 16)
- ADAMTS17 (ADAM metallopeptidase with thrombospondin type 1 motif 17)
- ADAMTS18 (ADAM metallopeptidase with thrombospondin type 1 motif 18)
- ADAMTS19 (ADAM metallopeptidase with thrombospondin type 1 motif 19)
- ADAMTS2 (ADAM metallopeptidase with thrombospondin type 1 motif 2)
- ADAMTS20 (ADAM metallopeptidase with thrombospondin type 1 motif 20)
- ADAMTS3 (ADAM metallopeptidase with thrombospondin type 1 motif 3)
- ADAMTS4 (ADAM metallopeptidase with thrombospondin type 1 motif 4)
- ADAMTS5 (ADAM metallopeptidase with thrombospondin type 1 motif 5)
- ADAMTS6 (ADAM metallopeptidase with thrombospondin type 1 motif 6)
- ADAMTS7 (ADAM metallopeptidase with thrombospondin type 1 motif 7)
- ADAMTS8 (ADAM metallopeptidase with thrombospondin type 1 motif 8)
- ADAMTS9 (ADAM metallopeptidase with thrombospondin type 1 motif 9)

M10 matrix (24):
- MMP1 (matrix metallopeptidase 1)
- MMP10 (matrix metallopeptidase 10)
- MMP11 (matrix metallopeptidase 11)
- MMP12 (matrix metallopeptidase 12)
- MMP13 (matrix metallopeptidase 13)
- MMP14 (matrix metallopeptidase 14)
- MMP15 (matrix metallopeptidase 15)
- MMP16 (matrix metallopeptidase 16)
- MMP17 (matrix metallopeptidase 17)
- MMP19 (matrix metallopeptidase 19)
- MMP2 (matrix metallopeptidase 2)
- MMP20 (matrix metallopeptidase 20)
- MMP21 (matrix metallopeptidase 21)
- MMP23A (matrix metallopeptidase 23A (pseudogene))
- MMP23B (matrix metallopeptidase 23B)
- MMP24 (matrix metallopeptidase 24)
- MMP25 (matrix metallopeptidase 25)
- MMP26 (matrix metallopeptidase 26)
- MMP27 (matrix metallopeptidase 27)
- MMP28 (matrix metallopeptidase 28)
- MMP3 (matrix metallopeptidase 3)
- MMP7 (matrix metallopeptidase 7)
- MMP8 (matrix metallopeptidase 8)
- MMP9 (matrix metallopeptidase 9)

Astacins (6):
- ASTL (astacin like metalloendopeptidase)
- BMP1 (bone morphogenetic protein 1)
- MEP1A (meprin A subunit alpha)
- MEP1B (meprin A subunit beta)
- TLL1 (tolloid like 1)
- TLL2 (tolloid like 2)

Pappalysins (2):
PAPPA, PAPPA2

Gene group: Metzincin metallopeptidases
References: PMID:19201757.
Identifier: HGNC group 901
Parent terms: subgroup of Metallopeptidases
Child terms with annotated genes: ADAM metallopeptidase domain containing (ADAM) (27); ADAM metallopeptidases with thrombospondin type 1 motif (ADAMTS) (19); M10 matrix metallopeptidases (MMP) (24); Astacins (6); Pappalysins (PAPPA) (2)
